autosomal recessive cutis laxa type III
Drosophila melanogaster, Alliance of Genome Resources disease annotations

A cutis laxa characterized by a progeria-like appearance, ophthalmologic abnormalities, large and late-closing fontanel, joint hyperlaxity, athetoid movements, hyperreflexia, growth retardation, intellectual deficit, developmental delay, corneal clouding, and cataract.

Identifier: DOID:0070143
Synonyms: corneal clouding, cutis laxa, mental retardation; cutis laxa, corneal clouding, and mental retardation; cutis laxa-corneal clouding-intellectual disability syndrome; De Barsy Moens Diercks syndrome; De Barsy syndrome; progeroid syndrome of De Barsy
Parent terms: is a intellectual disability; is a syndrome; is a Autosomal Recessive Cutis Laxa; is a Corneal Opacity
Child terms with annotated genes: autosomal recessive cutis laxa type IIIA (1); autosomal recessive cutis laxa type IIIB (1)
Evidence codes: IEA electronic annotation

Associated genes (1):
- P5CS (Delta[1]-pyrroline-5-carboxylate synthase): implicated via orthology, IEA based on ALDH18A1 (Hsa)

Further genes annotated to more specific terms (1):
- P5cr-2 (Pyrroline-5-carboxylate reductase-like 2)
